InterPro Predicted Protein Domain Annotations
Organism: Homo sapiens
Source: Harmonizome
Protein domains predicted for gene products based on sequence similarity to known domain signatures

Tumour necrosis factor receptor 19: TNFRSF19
GDP-fucose protein O-fucosyltransferase: POFUT1, POFUT2
DNA topoisomerase, type IA, active site: TOP3A, TOP3B
Transcription factor homeodomain, male germ-cell: PHTF1, PHTF2
Citrate synthase-like, small alpha subdomain: ACLY
ATPase, F0 complex, subunit F6, mitochondrial: ATP5PF
NADH:ubiquinone oxidoreductase, subunit G: NDUFS1
Interleukin-1 family member 10: IL38
Zinc finger, nanos-type: NANOS1, NANOS2, NANOS3
Fibroblast growth factor receptor 2: FGFR2
Inactive phospholipase C-like protein 2: PLCL2
PWI domain: PRPF3, RBM25, RBM26, RBM27, SRRM1
EH domain-containing protein 3: EHD3
Ribosome maturation protein SBDS, C-terminal: SBDS
Inactive ribonuclease-like protein 10: RNASE10
Ribosomal protein L13 domain: MRPL13, RPL13A
Integrator complex subunit 2: INTS2
Cell cycle checkpoint, Hus1: HUS1, HUS1B
Gap junction beta-1 protein (Cx32): GJB1
Allosteric substrate binding domain: PHGDH
DNA polymerase beta-like, N-terminal domain: DNTT, MUS81, POLB, POLL, POLM
THUMP: THUMPD1, THUMPD2, THUMPD3
Myeloid leukemia factor: MLF1, MLF2
Competence protein ComEA, helix-hairpin-helix domain: EEPD1
Uncharacterised protein family UPF0197: TMEM258
LIM and calponin homology domains-containing protein 1: LIMCH1
Osteocalcin/matrix Gla protein: BGLAP, MGP
RAG nonamer-binding domain: RAG1
Fin bud initiation factor: FIBIN
Microtubule-associated serine/threonine-protein kinase 1: MAST1
